bicarbonate transmembrane transporter activity
Canis lupus familiaris, Gene Ontology annotations

Enables the transfer of bicarbonate from one side of a membrane to the other. Bicarbonate is the hydrogencarbonate ion, HCO3-.

Identifier: GO:0015106
Synonyms: hydrogencarbonate transmembrane transporter activity
Parent terms: is a transmembrane transporter activity
Child terms with annotated genes: sulfate:bicarbonate antiporter activity (1); monoatomic cation:bicarbonate symporter activity (13); bicarbonate:monoatomic anion antiporter activity (13); bicarbonate channel activity (2)
Aspect: molecular function
Evidence codes: IBA biological aspect of ancestor; IEA electronic annotation; ISS sequence or structural similarity

Genes annotated directly (3):
- SLC4A11 (solute carrier family 4 member 11): enables, IBA; IEA
- SLC26A10 (solute carrier family 26 member 10): enables, IBA
- CFTR (CF transmembrane conductance regulator): enables, IEA; ISS

Genes annotated directly: enables, IEA (5):
- SLC4A3 (solute carrier family 4 member 3)
- SLC4A1 (solute carrier family 4 member 1)
- SLC26A7 (solute carrier family 26 member 7)
- SLC4A8 (solute carrier family 4 member 8)
- SLC4A7 (solute carrier family 4 member 7)

Further genes annotated to more specific terms (22):
- BEST2 (bestrophin 2)
- BEST4 (bestrophin 4)
- CELSR3 (cadherin EGF LAG seven-pass G-type receptor 3)
- SLC26A1 (solute carrier family 26 member 1)
- SLC26A11 (solute carrier family 26 member 11)
- SLC26A2 (solute carrier family 26 member 2)
- SLC26A4 (solute carrier family 26 member 4)
- SLC26A5 (solute carrier family 26 member 5)
- SLC26A8 (solute carrier family 26 member 8)
- SLC26A9 (solute carrier family 26 member 9)
- SLC39A10 (solute carrier family 39 member 10)
- SLC39A12 (solute carrier family 39 member 12)
- SLC39A14 (solute carrier family 39 member 14)
- SLC39A4 (solute carrier family 39 member 4)
- SLC39A5 (solute carrier family 39 member 5)
- SLC39A6 (solute carrier family 39 member 6)
- SLC39A8 (solute carrier family 39 member 8)
- SLC4A10 (solute carrier family 4 member 10)
- SLC4A2 (solute carrier family 4 member 2)
- SLC4A4 (solute carrier family 4 member 4)
- SLC4A5 (solute carrier family 4 member 5)
- SLC4A9 (solute carrier family 4 member 9)
